# regulation of intracellular protein transport

Organism: Canis lupus familiaris
Source: Gene Ontology annotations
Aspect: biological process
Evidence codes: IBA biological aspect of ancestor; IEA electronic annotation

Any process that modulates the frequency, rate or extent of the directed movement of proteins within cells.

Genes annotated directly (3):
- NDEL1 (nudE neurodevelopment protein 1 like 1): involved in, IEA
- PTPN1 (protein tyrosine phosphatase non-receptor type 1): involved in, IEA
- SH3TC2 (SH3 domain and tetratricopeptide repeats 2): involved in, IBA; IEA

Further genes annotated to more specific terms (55):
- PIK3R2 (phosphoinositide-3-kinase regulatory subunit 2)
- RAPGEF3 (Rap guanine nucleotide exchange factor 3)
- TPR (translocated promoter region, nuclear basket protein)
- UBR5 (ubiquitin protein ligase E3 component n-recognin 5)
- CEP131 (centrosomal protein 131)
- CDH1 (cadherin 1)
- B3GAT3 (beta-1,3-glucuronyltransferase 3)
- EP300 (E1A binding protein p300)
- GSK3B (glycogen synthase kinase 3 beta)
- KIF20B (kinesin family member 20B)
- PRKD1 (protein kinase D1)
- PTPN22 (protein tyrosine phosphatase non-receptor type 22)
- GAS6 (growth arrest specific 6)
- PCNT (pericentrin)
- ZPR1 (ZPR1 zinc finger)
- MAVS (mitochondrial antiviral signaling protein)
- SIRT6 (sirtuin 6)
- ECT2 (epithelial cell transforming 2)
- OAZ3 (ornithine decarboxylase antizyme 3)
- TGFB1 (transforming growth factor beta 1)
- FERMT1 (FERM domain containing kindlin 1)
- PCM1 (pericentriolar material 1)
- PTPN14 (protein tyrosine phosphatase non-receptor type 14)
- RAB29 (RAB29, member RAS oncogene family)
- XPO4 (exportin 4)
- HCLS1 (hematopoietic cell-specific Lyn substrate 1)
- AKAP5 (A-kinase anchoring protein 5)
- NFKBIA (NFKB inhibitor alpha)
- ZFAND1 (zinc finger AN1-type containing 1)
- CHP2 (calcineurin like EF-hand protein 2)
- UHMK1 (U2AF homology motif kinase 1)
- HDAC3 (histone deacetylase 3)
- IPO5 (importin 5)
- PLK3 (polo like kinase 3)
- MLLT6 (MLLT6, PHD finger containing)
- TRIM28 (tripartite motif containing 28)
- EFCAB7 (EF-hand calcium binding domain 7)
- GRIPAP1 (GRIP1 associated protein 1)
- ANP32B (acidic nuclear phosphoprotein 32 family member B)
- SP100 (SP100 nuclear antigen)
- FRAT1 (frequently rearranged in advanced T-cell lymphomas)
- ICE1 (interactor of little elongation complex ELL subunit 1)
- PRKCD (protein kinase C delta)
- LEP (leptin)
- RBM22 (RNA binding motif protein 22)
- OAZ2 (ornithine decarboxylase antizyme 2)
- CAMK1 (calcium/calmodulin dependent protein kinase I)
- BAG3 (BAG cochaperone 3)
- ARHGAP44 (Rho GTPase activating protein 44)
- RIPOR1 (RHO family interacting cell polarization regulator 1)
- CD36 (CD36 molecule)
- RAN (RAN, member RAS oncogene family)
- DMAP1 (DNA methyltransferase 1 associated protein 1)
- OAZ1 (ornithine decarboxylase antizyme 1)
- PDCD10 (programmed cell death 10)

Identifier: GO:0033157
Parent terms: is a regulation of intracellular transport; is a regulation of protein transport
Regulates: regulates intracellular protein transport
Child terms with annotated genes: regulation of protein import into nucleus (25); regulation of protein export from nucleus (15); positive regulation of intracellular protein transport (45); negative regulation of intracellular protein transport (4); regulation of endosome to plasma membrane protein transport (3)
